17-beta-hydroxysteroid dehydrogenase 13 (HSD17B13)
Therapeutic Target Database, clinical trial target

Gene: HSD17B13
Synonyms: 17-beta-HSD 13; Hepatic retinol/retinal dehydrogenase; Short chain dehydrogenase/reductase family 16C member 3; Short-chain dehydrogenase/reductase 9
EC number: EC 1.1.1.-; EC 1.1.1.105; EC 1.1.1.62
Function: Plays a pivotal role in hepatic lipid metabolism (PubMed:29562163). In vitro, it catalyzes the oxidation of a variety of lipid substrates, including 17beta-estradiol, retinol, retinal, and leukotriene B4 (PubMed:29562163, PubMed:30415504, PubMed:32973038). {ECO:0000269|PubMed:29562163, ECO:0000269|PubMed:30415504, ECO:0000269|PubMed:32973038}.; [Isoform 2]: Has retinol/retinal dehydrogenase activity in vitro. {ECO:0000269|PubMed:30415504, ECO:0000269|PubMed:32973038}.; [Isoform 1]: Does not have retinol/retinal dehydrogenase activity in vitro. {ECO:0000269|PubMed:30415504}.

Drugs by highest clinical status
Phase 2: GSK4532990
